Gene set: Colon Colo-205 BTO:0000179 COLO205 NCI60
Species: Homo sapiens
Database: Enrichr library ProteomicsDB 2020
Set type: proteins with high abundance in a cell line or tissue by mass spectrometry
Resource: https://www.proteomicsdb.org/

Genes (239):
ACBD7, ACY3, ADAT1, AFAP1L2, AKR1C3, AKR1D1, AKR7A3, ALDH1A1, ALDH3A1, ANKRD10, ANKS4B, ARHGAP26, ARHGAP39, ARHGEF10L, ARL4C, ARRDC1, BAIAP2, BARD1, BAZ1A, BCAS1, BCL2L15, BCOR, BSPRY, C6orf132, CALML3,
CAMKMT, CAMSAP3, CASZ1, CCDC33, CCND3, CDC25B, CDC42EP4, CDK8, CENPU, CHTF8, CINP, CLEC11A, CLN5, COG2, COG3, COIL, CPEB4, CRYL1, CSPP1, CTSB, DBI, DDAH1, DDX49, DHFR, DNAJC3,
DSTN, DTX2, ECM1, EFHD2, EIF4EBP2, EIF6, ELF3, EMC9, EPB41L1, EPC1, EPHB2, EPS8L3, ERCC5, ESD, ESRP1, EVI5, EXOC6, EXPH5, FAAP100, FAM169A, FARP2, FBXL6, FBXO11, FCER1G, FCGRT,
FERMT1, FKBP1A, FMN1, FOXP4, GCHFR, GCLC, GEMIN7, GFPT1, GLO1, GMDS, GPX2, GSTT1, GTF2IRD1, H2AC21, HBS1L, HDAC3, HDAC4, HDAC8, HGD, HKDC1, HMGB1, HNRNPA1, HSPA12A, HSPH1, HTATIP2,
IDH1, IGFBP4, IMPA2, INTS15, ITGB8, ITPKA, KCTD3, KDM6A, KIAA1671, KLK6, KRT23, KRT6B, LAD1, LARP6, LATS1, LGALS3BP, LGALS4, LIMK2, LMTK2, LRCH1, LYST, MACC1, MANSC1, MAP3K1, MAP7,
MED31, MEMO1, METTL2A, MLX, MPST, MSI2, MYO15B, MYO1A, MYO5B, MYO5C, MZT1, NABP2, NAV2, NBR1, NDEL1, NDRG2, NDRG3, NEK3, NSFL1C, NUDT15, OASL, OIP5, PAFAH2, PAN3, PCK1,
PCNA, PDPK1, PDXDC1, PEBP1, PFKFB2, PHF12, PHF21A, PHLDA1, PIBF1, PKP1, PLEK2, PLEKHA6, PLIN2, PLS1, PLXNA2, POF1B, POLI, POU2F1, PPA1, PPP1R11, PPP1R1B, PRR15L, PTMA, RAB11FIP4, RBM47,
REPS2, REST, RFK, RFXAP, RGL2, RIPK3, RNF220, RPS27A, RUNX1, S100A11, S100A6, S100P, SACK1B, SACK1F, SCYL3, SDCBP2, SENP6, SFR1, SH3PXD2A, SHB, SHROOM1, SIK2, SMAD1, SMAD5, SNX14,
SORBS1, SPHK2, SREBF2, SRSF2, SRSF8, STARD13, STYXL2, SULT1A3, SULT2B1, TAF10, TAF8, TBC1D23, TBX3, TINAGL1, TNRC18, TNRC6C, TNS4, TOM1L1, TPCN1, TPPP3, TPT1, TRERF1, TSEN15, TTC21B, TTC39B,
TUBGCP5, UBE2B, UCHL3, USH1C, USP3, USP40, VGLL4, VIL1, YBX1, YBX2, YWHAB, YWHAZ, ZBTB2, ZFAND6
